Organism: Rattus norvegicus
Source: miEAA, miRWalk GO mature

microRNAs (1):
rno-miR-21-5p

microRNA set: GO0048013 ephrin receptor signaling pathway
